pulmonary venoocclusive disease 1
Rattus norvegicus, Alliance of Genome Resources disease annotations

A pulmonary venoocclusive disease that has material basis in heterozygous mutation in the BMPR2 gene on chromosome 2q33.

Identifier: DOID:0081268
Synonyms: pulmonary veno-occlusive disease 1; pulmonary venoocclusive disease 1, autosomal dominant; PVOD1
Parent terms: is a autosomal dominant disease; is a pulmonary venoocclusive disease
Evidence codes: IEA electronic annotation

Associated genes (1):
- Bmpr2 (bone morphogenetic protein receptor type 2): implicated via orthology, IEA based on BMPR2 (Hsa)
